# abnormal eye development

Organism: Mus musculus
Source: Mouse Genome Informatics, Mammalian Phenotype annotations of single-gene genotypes
Further genes annotated only to more specific terms: 424

malformation or arrest of differentiation of the visual organ

Genes whose perturbation gives this phenotype (75):
- Bmp4 (bone morphogenetic protein 4): Bmp4<tm3Blh>/Bmp4<tm3Blh> PMID:12717732
- Msx2 (msh homeobox 2): Msx2<tm1Rilm>/Msx2<tm1Rilm> PMID:22503753
- Spi1 (Spi-1 proto-oncogene): Spi1<tm1Ram>/Spi1<tm1Ram> PMID:16163358; Spi1<tm1Ram>/Spi1<+> PMID:16163358
- Lhx2 (LIM homeobox protein 2): Lhx2<tm1Dra>/Lhx2<tm1Dra> PMID:9247336
- Ey3: Ey3/Ey3<+> PMID:16332269
- Adamts18 (ADAM metallopeptidase with thrombospondin type 1 motif 18): Adamts18<tm1.1Wzha>/Adamts18<tm1.1Wzha> PMID:28145888
- Kat14 (lysine acetyltransferase 14): Kat14<tm1a(KOMP)Wtsi>/Kat14<tm1a(KOMP)Wtsi> PMID:24652767
- Foxf2 (forkhead box F2): Foxf2<W174R>/Foxf2<W174R> PMID:22022403
- Cfl1 (cofilin 1, non-muscle): Cfl1<tm1.2Wit>/Cfl1<tm1.2Wit> PMID:15649475
- Slk (STE20-like kinase): Slk<Gt(BC0415)Wtsi>/Slk<Gt(BC0415)Wtsi> PMID:24868594
- Casp3 (caspase 3): Casp3<tm1Flv>/Casp3<tm1Flv> PMID:14985318
- Atoh7 (atonal bHLH transcription factor 7): Atoh7<tm1Gla>/Atoh7<tm1Gla> PMID:11493566; Atoh7<tm1Gla>/Atoh7<tm1Gla> PMID:16690048
- Foxa2 (forkhead box A2): Foxa2<tm1Dnl>/Foxa2<tm1Dnl> PMID:8069910
- Sirt1 (sirtuin 1): Sirt1<tm1Fwa>/Sirt1<tm1Fwa> PMID:12960381
- Rdh10 (retinol dehydrogenase 10 (all-trans)): Rdh10<trex>/Rdh10<trex> PMID:17473173; Rdh10<tm1.1Ics>/Rdh10<tm1.1Ics> PMID:21930923; Rdh10<tm2Ics>/Rdh10<tm2Ics> PMID:21930923
- Tcm (total cataract with microphthalmia): Tcm/Tcm PMID:16104381
- Fam20b (FAM20B, glycosaminoglycan xylosylkinase): Fam20b<Gt(GST_4283_D8)Lex>/Fam20b<Gt(GST_4283_D8)Lex> PMID:22732358
- Frem1 (Fras1 related extracellular matrix protein 1): Frem1<bat>/Frem1<bat> PMID:15345741
- Mitf (melanogenesis associated transcription factor): Mitf<Mi>/Mitf<Mi> PMID:4963367; Mitf<mi-ce>/Mitf<mi-ce> PMID:8776879; Mitf<Mi-ws>/Mitf<Mi-ws>
- Cle (closed eyes and microphthalmia): Cle/Cle<+>
- Smg1 (SMG1 nonsense mediated mRNA decay associated PI3K related kinase): Smg1<Gt(RRT449)Byg>/Smg1<Gt(RRT449)Byg> PMID:20566848
- Vsx2 (visual system homeobox 2): Vsx2<or-J>/Vsx2<or-J> PMID:827941; Vsx2<or-2J>/Vsx2<or-2J>; Vsx2<or>/Vsx2<or> PMID:13994395
- Rela (Rela proto-oncogene, NFKB subunit): Rela<tm1.1Gho>/Rela<tm1.1Gho> PMID:18408078
- Zdhhc16 (zinc finger, DHHC domain containing 16): Zdhhc16<tm1Goff>/Zdhhc16<tm1Goff> PMID:26644582
- Barhl2 (BarH like homeobox 2): Barhl2<tm1Gan>/Barhl2<tm1Gan> PMID:19339595
- Ift122 (intraflagellar transport 122): Mbd4/Ift122<tm1Abc>/Mbd4/Ift122<tm1Abc> PMID:19000668
- lg (lid gap): lg/lg PMID:4865553; lg<St>/lg<St>; lg<Stn>/lg<Stn> PMID:4035594
- Med1 (mediator complex subunit 1): Med1<tm1Mpk>/Med1<tm1Mpk> PMID:14500757; Med1<tm1.1Mpk>/Med1<tm1.1Mpk> PMID:14500757
- oe (open eyelids): oe/oe
- Apo (anterior polar opacity): Apo/Apo<+> PMID:3209064
- Hs2st1 (heparan sulfate 2-O-sulfotransferase 1): Hs2st1<Gt(pGT1.8TM)ST125Nimr>/Hs2st1<Gt(pGT1.8TM)ST125Nimr> PMID:9637690
- Mp (micropinna microphthalmia): Mp/Mp PMID:24348270
- Prox1 (prospero homeobox 1): Prox1<tm1Gco>/Prox1<tm1Gco> PMID:12692551; Prox1<tm1Gco>/Prox1<+> PMID:12692551
- Tmem107 (transmembrane protein 107): Tmem107<tm1Lex>/Tmem107<tm1Lex> PMID:28954202
- Cbs (cystathionine beta-synthase): Cbs<tm1Unc>/Cbs<tm1Unc> PMID:7878023
- Hhat (hedgehog acyltransferase): Hhat<Tg(TFAP2A-cre)1Will>/Hhat<Tg(TFAP2A-cre)1Will> PMID:23055936
- Mbd4 (methyl-CpG binding domain protein 4): Mbd4/Ift122<tm1Abc>/Mbd4/Ift122<tm1Abc> PMID:19000668
- Pax2 (paired box 2): Pax2<tm1Pgr>/Pax2<tm1Pgr> PMID:8951055; Pax2<M1Bpb>/Pax2<+> PMID:20221250
- Ints15 (integrator complex subunit 15): Ints15<em1Takas>/Ints15<em1Takas> PMID:36851842; Ints15<em1Takas>/Ints15<+> PMID:36851842; Ints15<em2Takas>/Ints15<+> PMID:36851842
- Cat4 (dominant cataract 4): Cat4<Apcat1-2>/Cat4<+> PMID:3209064
- Pax6 (paired box 6): Pax6<Sey-Neu>/Pax6<+> PMID:11076764; Pax6<tm2(Pax6_i5a,Pax2)Xzh>/Pax6<tm2(Pax6_i5a,Pax2)Xzh> PMID:23515312; Pax6<tm2.1(Pax6_i5a,Pax2)Xzh>/Pax6<tm2.1(Pax6_i5a,Pax2)Xzh> PMID:23515312
- Map1b (microtubule-associated protein 1B): Map1b<tm1Rak>/Map1b<+> PMID:8577753
- Gja8 (gap junction protein, alpha 8): Gja8<tm1Paul>/Gja8<tm1Paul> PMID:9813099; Gja8<tm1(Gja3)Tww>/Gja8<tm1(Gja3)Tww> PMID:11786642
- Nog (noggin): Nog<tm1Amc>/Nog<tm1Amc> PMID:9585504
- Lrp5 (low density lipoprotein receptor-related protein 5): Lrp5<tm1Kry>/Lrp5<tm1Kry> PMID:11956231
- Tbc1d32 (TBC1 domain family, member 32): Tbc1d32<bromi>/Tbc1d32<bromi> PMID:20159594; Tbc1d32<Gt(RRF165)Byg>/Tbc1d32<Gt(RRF165)Byg> PMID:20159594; Tbc1d32<bromi>/Tbc1d32<Gt(RRF165)Byg> PMID:20159594
- Osr2 (odd-skipped related 2): Osr2<tm1Jian>/Osr2<tm1Jian> PMID:19389375; Osr2<tm3(Osr1)Jian>/Osr2<tm3(Osr1)Jian> PMID:19389375
- Nubp2 (nucleotide binding protein 2): Nubp2<dor>/Nubp2<dor> PMID:31733190
- Prph2 (peripherin 2): Prph2<Rd2>/Prph2<+> PMID:3830736
- Smad2 (SMAD family member 2): Smad2<tm2Enl>/Smad2<+> PMID:9655392; Smad2<tm1Enl>/Smad2<+> PMID:9655392
- Col2a1 (collagen, type II, alpha 1): Col2a1<tm1.1Ksec>/Col2a1<tm1.1Ksec> PMID:20730911
- Frem2 (Fras1 related extracellular matrix protein 2): Frem2<my>/Frem2<my> PMID:8055142
- Gas1 (growth arrest specific 1): Gas1<tm1Fan>/Gas1<tm1Fan> PMID:11456441
- Rab18 (RAB18, member RAS oncogene family): Rab18<Gt(EUCE0233a03)Hmgu>/Rab18<Gt(EUCE0233a03)Hmgu> PMID:24764192
- Rpl24 (ribosomal protein L24): Rpl24<Bst>/Rpl24<+> PMID:9331275
- Vax1 (ventral anterior homeobox 1): Vax1<tm1Grl>/Vax1<tm1Grl> PMID:10601035
- Gli3 (GLI-Kruppel family member GLI3): Gli3<Xt-J>/Gli3<Xt-J> PMID:8387379; Gli3<Xt>/Gli3<Xt> PMID:6049666
- Npm1 (nucleophosmin 1): Npm1<tm2Ppp>/Npm1<tm2Ppp> PMID:16007073
- Inpp5e (inositol polyphosphate-5-phosphatase E): Inpp5e<tm1.2Ssch>/Inpp5e<tm1.2Ssch> PMID:19668215
- Tulp3 (TUB like protein 3): Tulp3<hhkr>/Tulp3<tm1Jng> PMID:19223390
- Pitx2 (paired-like homeodomain transcription factor 2): Pitx2<tm2Sac>/Pitx2<tm2Sac> PMID:10498698
- Bmp7 (bone morphogenetic protein 7): Bmp7<tm1.2Dgra>/Bmp7<tm1.2Dgra> PMID:19247966
- Crkl (Crk like proto-oncogene, adaptor protein): Crkl<snoopy>/Crkl<snoopy> PMID:23469164
- Rax (retina and anterior neural fold homeobox): Rax<tm1Mjam>/Rax<tm1Mjam> PMID:9177348; Rax<tm1Lwd>/Rax<tm1Lwd> PMID:15789424; Rax<tm1.2Lwd>/Rax<tm1.2Lwd> PMID:15789424
- Ptf1a (pancreas specific transcription factor, 1a): Ptf1a<tm1.1(cre)Cvw>/Ptf1a<tm1.1(cre)Cvw> PMID:17075007
- Pknox1 (Pbx/knotted 1 homeobox): Pknox1<Gt(OST71835)Lex>/Pknox1<Gt(OST71835)Lex> PMID:16847320
- Grip1 (glutamate receptor interacting protein 1): Grip1<eb>/Grip1<eb> PMID:10974668
- Rxra (retinoid X receptor alpha): Rxra<tm1Ipc>/Rxra<tm2Ipc> PMID:19255444; Rxra<tm2Ipc>/Rxra<tm4.1Ipc> PMID:11171393; Rxra<tm4.1Ipc>/Rxra<tm4.1Ipc> PMID:11171393
- eyl2: eyl2/eyl2 PMID:16332269
- Csnk2a1 (casein kinase 2, alpha 1 polypeptide): Csnk2a1<tm1Dcs>/Csnk2a1<tm1Dcs> PMID:17954558
- Rho (rhodopsin): Rho<tm1Jlem>/Rho<tm1Jlem> PMID:9892703
- Hesx1 (homeobox gene expressed in ES cells): Hesx1<tm1(cre)Jpmb>/Hesx1<tm1(cre)Jpmb> PMID:17360769
- Wdr11 (WD repeat domain 11): Wdr11<Gt(Ayu21-KBW205)Imeg>/Wdr11<Gt(Ayu21-KBW205)Imeg> PMID:29263200
- Ods (ocular degeneration with sex reversal): Ods<Tg(Dct-Tyr)1220Ove>/Ods<Tg(Dct-Tyr)1220Ove> PMID:11101852
- Lrp6 (low density lipoprotein receptor-related protein 6): Lrp6<tm1.2Cjz>/Lrp6<tm1.2Cjz> PMID:19653321; Lrp6<tm1.2Cjz>/Lrp6<Gt(Ex187)Byg> PMID:19653321

Identifier: MP:0001286
Synonyms: eye development abnormalities
Parent terms: is a abnormal eye morphology
Child terms with annotated genes: persistence of hyaloid vascular system (212); lenticonus (4); abnormal cornea stroma development (3); abnormal optic vesicle formation (46); abnormal eye muscle development (2); abnormal periocular mesenchyme morphology (2); abnormal optic stalk morphology (31); abnormal optic cup morphology (44); cyclopia (18); aniridia (5); coloboma (50); abnormal lens development (84); abnormal optic eminence morphology (3); eye bleb (1); abnormal primary vitreous morphology (7); abnormal eyelid development (33); abnormal retina development (27); abnormal optic fissure morphology (1); abnormal optic fissure closure (9); abnormal hyaloid artery morphology (7)
